Organism: Rattus norvegicus
Source: Gene Ontology annotations
Aspect: biological process
Evidence codes: IEA electronic annotation; ISO sequence orthology

Genes annotated directly (3):
- Kmt2d (lysine methyltransferase 2D): involved in, IEA; ISO
- Gdf9: acts upstream of or within, ISO
- Dcaf13 (DDB1 and CUL4 associated factor 13): involved in, IEA; ISO

GO term: oocyte growth
The developmental growth process in which an oocyte irreversibly increases in size over time by accretion and biosynthetic production of matter similar to that already present.
Identifier: GO:0001555
Parent terms: is a developmental process involved in reproduction; is a developmental cell growth; part of oocyte development
